Phenotype: resistance to chemicals: increased (echinocandin)
Species: Nakaseomyces glabratus CBS 138
Database: Candida Genome Database phenotype annotations
Parent terms: is a resistance to chemicals: increased

Genes whose perturbation gives this phenotype (7):
- CHS3 (chitin synthase CHS3): overexpression, haploid, classical genetics, for all echinocandins tested PMID:40775753
- PDR1 (drug-responsive transcription factor PDR1): gain of function, unknown ploidy, classical genetics PMID:33624581
- FKS1 (1,3-beta-D-glucan synthase): gain of function, unknown ploidy, classical genetics PMID:34976835; gain of function, haploid, classical genetics PMID:20145084; gain of function, haploid, classical genetics PMID:19546367; 3 more
- IPI1 (Ipi1p): gain of function, haploid, classical genetics, resistant to all echinocandins tested PMID:39863615
- FKS2: gain of function, homozygous diploid, classical genetics PMID:21357293; gain of function, haploid, classical genetics PMID:16870797; gain of function, haploid, classical genetics PMID:18676885; 11 more
- ZCF15: gain of function, unknown ploidy, classical genetics PMID:37974063
- SUR2 (sphingosine hydroxylase): gain of function, unknown ploidy, classical genetics PMID:37974063
